Organism: Homo sapiens
Source: Enrichr library Orphanet Augmented 2021
Set type: genes associated with a disease
Resource: http://www.orphadata.org/

Genes (101):
- ABT1 (activator of basal transcription 1)
- ALG1 (ALG1 chitobiosyldiphosphodolichol beta-mannosyltransferase)
- ALG3 (ALG3 alpha-1,3- mannosyltransferase)
- ALG5 (ALG5 dolichyl-phosphate beta-glucosyltransferase)
- ALKBH1 (alkB homolog 1, histone H2A dioxygenase)
- APEX2 (apurinic/apyrimidinic endodeoxyribonuclease 2)
- ATP6V0E1 (ATPase H+ transporting V0 subunit e1)
- B9D2 (B9 domain containing 2)
- BAX (BCL2 associated X, apoptosis regulator)
- BFAR (bifunctional apoptosis regulator)
- BRMS1 (BRMS1 transcriptional repressor and anoikis regulator)
- C14orf119 (chromosome 14 open reading frame 119)
- C1GALT1C1 (C1GALT1 specific chaperone 1)
- C8orf76 (chromosome 8 open reading frame 76)
- CDC123 (cell division cycle 123)
- CDCA4 (cell division cycle associated 4)
- CKLF (chemokine like factor)
- CLIC1 (CLIC family member 1)
- CLP1 (cleavage factor polyribonucleotide kinase subunit 1)
- COMMD5 (COMM domain containing 5)
- CYB561D2 (cytochrome b561 family member D2)
- DDX28 (DEAD-box helicase 28)
- DNTTIP1 (deoxynucleotidyltransferase terminal interacting protein 1)
- DOLK (dolichol kinase)
- DUSP12 (dual specificity phosphatase 12)
- EDEM2 (ER degradation enhancing alpha-mannosidase like protein 2)
- EIF4EBP1 (eukaryotic translation initiation factor 4E binding protein 1)
- EIF6 (eukaryotic translation initiation factor 6)
- EMC7 (ER membrane protein complex subunit 7)
- EMC8 (ER membrane protein complex subunit 8)
- EXOSC1 (exosome component 1)
- EXOSC4 (exosome component 4)
- FADD (Fas associated via death domain)
- GEMIN7 (gem nuclear organelle associated protein 7)
- GLA (galactosidase alpha)
- GLRX2 (glutaredoxin 2)
- HARBI1 (harbinger transposase derived 1)
- HSCB (HscB mitochondrial iron-sulfur cluster cochaperone)
- HYAL3 (hyaluronidase 3)
- IKBIP (IKBKB interacting protein)
- JAGN1 (jagunal vesicle mediated transporter 1)
- KTI12 (KTI12 chromatin associated homolog)
- LMAN2 (lectin, mannose binding 2)
- LRR1 (leucine rich repeat protein 1)
- LSM10 (LSM10, U7 small nuclear RNA associated)
- MAD2L1BP (MAD2L1 binding protein)
- MED10 (mediator complex subunit 10)
- MED27 (mediator complex subunit 27)
- MED31 (mediator complex subunit 31)
- METTL23 (methyltransferase 23, arginine)
- MGAT2 (alpha-1,6-mannosyl-glycoprotein 2-beta-N-acetylglucosaminyltransferase)
- MPV17L2 (MPV17 mitochondrial inner membrane protein like 2)
- MRPL36 (mitochondrial ribosomal protein L36)
- MRPS12 (mitochondrial ribosomal protein S12)
- MTHFS (methenyltetrahydrofolate synthetase)
- MYDGF (myeloid derived growth factor)
- NAIF1 (nuclear apoptosis inducing factor 1)
- NAT1 (N-acetyltransferase 1)
- NIP7 (nucleolar pre-rRNA processing protein NIP7)
- NIPA2 (NIPA magnesium transporter 2)
- NOP10 (NOP10 ribonucleoprotein)
- NR2C2AP (nuclear receptor 2C2 associated protein)
- NXT1 (nuclear transport factor 2 like export factor 1)
- ORMDL2 (ORMDL sphingolipid biosynthesis regulator 2)
- OVCA2 (OVCA2 serine hydrolase domain containing)
- PFN1 (profilin 1)
- POLR2G (RNA polymerase II subunit G)
- POP4 (POP4 ribonuclease P/MRP subunit)
- PPIB (peptidylprolyl isomerase B)
- PPP1CA (protein phosphatase 1 catalytic subunit alpha)
- PRELID1 (PRELI domain containing 1)
- PSMA5 (proteasome 20S subunit alpha 5)
- PSMB3 (proteasome 20S subunit beta 3)
- PTDSS1 (phosphatidylserine synthase 1)
- RAB5IF (RAB5 interacting factor)
- RABIF (RAB interacting factor)
- RGS19 (regulator of G protein signaling 19)
- RNF113A (ring finger protein 113A)
- SDF2 (stromal cell derived factor 2)
- SDF2L1 (stromal cell derived factor 2 like 1)
- SDHAF2 (succinate dehydrogenase complex assembly factor 2)
- SEC61B (SEC61 translocon subunit beta)
- SLC61A1 (solute carrier family 61 member 1)
- SRA1 (steroid receptor RNA activator 1)
- SS18L2 (SS18 like 2)
- ST20 (suppressor of tumorigenicity 20)
- TEX30 (testis expressed 30)
- TIMM10 (translocase of inner mitochondrial membrane 10)
- TMEM11 (transmembrane protein 11)
- TMEM179B (transmembrane protein 179B)
- TMEM208 (transmembrane protein 208)
- TMEM35B (transmembrane protein 35B)
- TMEM60 (transmembrane protein 60)
- TOE1 (target of EGR1, exonuclease)
- TOR1A (torsin family 1 member A)
- TOR1B (torsin family 1 member B)
- TTC9C (tetratricopeptide repeat domain 9C)
- TXNDC12 (thioredoxin domain containing 12)
- UQCC4 (ubiquinol-cytochrome c reductase complex assembly factor 4)
- WDR53 (WD repeat domain 53)
- ZDHHC12 (zDHHC palmitoyltransferase 12)

Gene set: Early-onset generalized limb-onset dystonia ORPHA:256
